Organism: Homo sapiens
Source: ChEA3, GTEx co-expression library
Content: the 300 genes whose expression follows the factor's most closely across GTEx samples

Co-expressed genes (300):
ZNF468, ZNF845, ZNF816, KLHL9, ZNF225, ZNF813, TAF2, ZNF221, ZNF625, ZSCAN12, ZNF45, ZNF765, TAF1A, PDS5A, TASOR, ZNF888, CHAMP1, MED1, PSMD5, AP3M1, ZNF268, TMX1, METTL18, QTRT2, HEATR1,
VIRMA, AQR, SMARCAD1, ZNF670-ZNF695, SIKE1, COPB1, ZNF699, NOL8, TRPM7, ZNF180, TAF1B, AASDH, NUP160, ZSCAN20, ETAA1, DDX18, SLX4IP, DIS3, CNOT6, ZNF567, ALG10B, CDC23, ZNF283, ALG10, SUZ12,
PALB2, MGAT2, POP1, PAXIP1-AS2, SEC23IP, SYNCRIP, ZNF669, GTF2H1, MTERF1, POLH, UTP23, ZNF14, ZNF557, NANP, PRPF40A, POMK, SLC30A5, RAD50, ASCC3, ZNF701, RSPRY1, ZNF681, ZC3HAV1L, PGBD4, RIMOC1,
DUSP12, ZNF234, SLC30A6, ZNF224, JRKL, ZNF718, DBR1, ZSCAN23, THOC2, BIRC6, FAM120A, WDR36, ZNF347, FAF2, SRP72, API5, LATS1, BORA, WDR11, ALG11, UMPS, ZBED4, CAND1, ZNF215, PRKDC,
TARS1, SMG8, PKN2, SMIM15, TNPO1, SUPT16H, BRIX1, CMTR2, ZNF623, GART, PUS7L, FBXO5, ZNF430, USP8, ADNP, ZNF525, RBAK, ACTR3, ZNF850, SRSF10, MTBP, HNRNPF, ARCN1, DHX33, WDR75,
DSCC1, LNCTAM34A, CASP8AP2, UBE2Z, SLC35B3, ABCE1, ZNF616, LCMT2, SASS6, NUP54, TRIM56, SPTLC1, NPM1, NOL11, ZNF501, NIP7, PRR14L, MED23, ZNF597, TMEM267, NIPA2, TIGD6, DCAF17, GTF2H3, CDK13,
PRMT6, ZNF665, TRAM1, FANCB, ZMYM1, RBM12, SPTY2D1, BOD1L1, FBXO22, ZNF284, DDX55, CTR9, TMX3, CEPT1, REST, PRIMPOL, BTBD7, INTS2, KIAA1586, MCM3AP-AS1, BTN2A3P, CCNJ, NDC1, RBM27, ZNF223,
CCAR1, DHX15, EPRS1, RALGAPB, TGS1, NUDCD1, HNRNPK, DNAJC14, SART3, DCAF13, MTX3, GTF3C3, SHQ1, MIS18BP1, UBXN7, MED17, QSER1, UTP20, MOB1A, TOP1, BCDIN3D, ZNF264, ATR, PDCL, NUCLEOLIN,
ZNF852, TBCCD1, BUB3, SLFN12, EIF2S3, CEP135, SCAF11, PGBD2, XPOT, FPGT, COMMD2, FAM156B, ZNF322, BRCA2, NUP205, PWWP2A, TMA16, PRRC2C, CWC22, FIS1, STT3A, MTDH, SET, DEK, QNG1,
ACBD3, ZNF572, GTF2H2C, TRMT5, EXO5, WDR76, BDP1, MIR4453HG, OAZ2, SLC24A1, RPL7L1, NIPBL, HMGN4, HPS3, CHD9, PRRC1, C4orf46, EED, DARS2, LIN7B, HCG25, ZNF724, CTDSPL2, METTL13, KTI12,
UTP25, WASHC4, ITPRIPL2, ZNF260, RAD18, ZNF561, RFT1, TMPO, PPAT, ANKRD17, EXOSC3, PFAS, DHX9, TMEM68, FIGNL1, CDK4, WDR89, PRPF38B, FAM24B, VANGL1, TOPBP1, INTS14, ANAPC1, PBRM1, LINC00449,
PRDM4, CREB1, PAXIP1, RMI1, SKP2, UTP14A, ZNF155, STAM2, YIPF5, ZNF12, PDP2, SF3B3, POLR1B, RHBDD1, ZNF90, CSNK1G3, XRCC5, SAAL1, IARS1, TASOR2, HAUS3, G3BP1, SLC25A24, CASP3, NRAS

Transcription factor: ZNF28 (zinc finger protein 28)
